GO term: response to hydrogen peroxide
Species: Sus scrofa
Database: Gene Ontology annotations
Description: Any process that results in a change in state or activity of a cell or an organism (in terms of movement, secretion, enzyme production, gene expression, etc.) as a result of a hydrogen peroxide (H2O2) stimulus.
Identifier: GO:0042542
Parent terms: is a response to reactive oxygen species
Child terms with annotated genes: detoxification of hydrogen peroxide (1); cellular response to hydrogen peroxide (25)
Aspect: biological process
Evidence codes: IBA biological aspect of ancestor; IEA electronic annotation; ISS sequence or structural similarity

Genes annotated directly (6):
- ADAM9 (ADAM metallopeptidase domain 9): involved in, IEA
- CAT (catalase): involved in, IBA
- GPX1 (glutathione peroxidase 1): involved in, IBA
- NPTXR (neuronal pentraxin receptor): involved in, ISS
- PRKAA1 (protein kinase AMP-activated catalytic subunit alpha 1): involved in, IEA
- SOD1 (superoxide dismutase 1): involved in, ISS

Further genes annotated to more specific terms (24):
- ABL1 (ABL proto-oncogene 1, non-receptor tyrosine kinase)
- ANKZF1 (ankyrin repeat and zinc finger peptidyl tRNA hydrolase 1)
- AQP1 (aquaporin 1)
- CYP1B1 (cytochrome P450 family 1 subfamily B member 1)
- EDN1 (endothelin 1)
- FABP1 (fatty acid binding protein 1)
- FXN (frataxin)
- HDAC6 (histone deacetylase 6)
- IL6 (interleukin 6)
- MAP3K5 (mitogen-activated protein kinase kinase kinase 5)
- MAPK13 (mitogen-activated protein kinase 13)
- NET1 (neuroepithelial cell transforming 1)
- NFE2L2 (NFE2 like bZIP transcription factor 2)
- OSER1 (oxidative stress responsive serine rich 1)
- PPEF2 (protein phosphatase with EF-hand domain 2)
- PPIF (peptidylprolyl isomerase F)
- RELA (RELA proto-oncogene, NF-kB subunit)
- RIPK1 (receptor interacting serine/threonine kinase 1)
- RIPK3 (receptor interacting serine/threonine kinase 3)
- SETX (senataxin)
- TNFAIP3 (TNF alpha induced protein 3)
- TRPA1 (transient receptor potential cation channel subfamily A member 1)
- TRPM2 (transient receptor potential cation channel subfamily M member 2)
- ZNF580 (zinc finger protein 580)
